Spondylometaphyseal dysplasia
Homo sapiens, Human Phenotype Ontology gene annotations

Identifier: HP:0002657
Parent terms: is a Skeletal dysplasia

Genes with this phenotype in their diseases (9):
- PCYT1A (phosphate cytidylyltransferase 1A, choline): spondylometaphyseal dysplasia-cone-rod dystrophy syndrome (OMIM:608940, 4/4)
- PAM16 (presequence translocase associated motor 16): autosomal recessive spondylometaphyseal dysplasia, Megarbane type (OMIM:613320)
- TRIP11 (thyroid hormone receptor interactor 11): Odontochondrodysplasia 1 (OMIM:184260, 10/10)
- ACP5 (acid phosphatase 5, tartrate resistant): Spondyloenchondrodysplasia with immune dysregulation (OMIM:607944)
- CFAP410 (cilia and flagella associated protein 410): axial spondylometaphyseal dysplasia (OMIM:602271)
- TRPV4 (transient receptor potential cation channel subfamily V member 4): spondylometaphyseal dysplasia, Kozlowski type (OMIM:184252)
- GPX4 (glutathione peroxidase 4): Spondylometaphyseal dysplasia, Sedaghatian type (ORPHA:93317, very frequent); spondylometaphyseal dysplasia, Sedaghatian type (OMIM:250220)
- COL2A1 (collagen type II alpha 1 chain): spondylometaphyseal dysplasia, 'corner fracture' type (OMIM:184255); spondylometaphyseal dysplasia Algerian type (OMIM:184253); Dysspondyloenchondromatosis (ORPHA:85198, very frequent)
- FN1 (fibronectin 1): spondylometaphyseal dysplasia, 'corner fracture' type (OMIM:184255)
